# GDF5OS

Organism: Homo sapiens
Source: miEAA, miRTarBase mature

microRNAs (61):
- hsa-miR-106a-5p
- hsa-miR-106b-5p
- hsa-miR-1224-3p
- hsa-miR-1270
- hsa-miR-139-3p
- hsa-miR-150-5p
- hsa-miR-17-5p
- hsa-miR-185-5p
- hsa-miR-186-3p
- hsa-miR-20a-5p
- hsa-miR-20b-5p
- hsa-miR-223-5p
- hsa-miR-302a-3p
- hsa-miR-302b-3p
- hsa-miR-302c-3p
- hsa-miR-302d-3p
- hsa-miR-302e
- hsa-miR-3175
- hsa-miR-3665
- hsa-miR-372-3p
- hsa-miR-373-3p
- hsa-miR-3934-5p
- hsa-miR-4306
- hsa-miR-432-5p
- hsa-miR-4531
- hsa-miR-4644
- hsa-miR-4662a-5p
- hsa-miR-4676-5p
- hsa-miR-4716-3p
- hsa-miR-4723-5p
- hsa-miR-4731-5p
- hsa-miR-483-5p
- hsa-miR-5089-5p
- hsa-miR-512-3p
- hsa-miR-5192
- hsa-miR-519d-3p
- hsa-miR-520a-3p
- hsa-miR-520b-3p
- hsa-miR-520c-3p
- hsa-miR-520d-3p
- hsa-miR-520e-3p
- hsa-miR-520g-3p
- hsa-miR-520h
- hsa-miR-526b-3p
- hsa-miR-5589-5p
- hsa-miR-5698
- hsa-miR-575
- hsa-miR-619-5p
- hsa-miR-620
- hsa-miR-6506-5p
- hsa-miR-6511b-5p
- hsa-miR-657
- hsa-miR-6777-5p
- hsa-miR-6778-3p
- hsa-miR-6794-5p
- hsa-miR-6811-5p
- hsa-miR-6858-3p
- hsa-miR-6870-5p
- hsa-miR-6889-5p
- hsa-miR-7111-5p
- hsa-miR-93-5p
